# 6q16 microdeletion syndrome

Organism: Homo sapiens
Source: Orphanet rare diseases and associated genes

A rare Prader-Willi like syndrome due to an interstitial deletion located at 6q16.1q16.2 and characterized by obesity, hyperphagia, hypotonia, small hands and feet, eye/vision anomalies, and global developmental delay.

Associated genes (1):
- SIM1 (SIM bHLH transcription factor 1): role in the phenotype, PMID:24038875

Identifier: ORPHA:171829
Parent terms: is a Prader-Willi-like syndrome; is a Partial deletion of the long arm of chromosome 6 syndrome
